GO term: ribonucleoside triphosphate biosynthetic process
Species: Drosophila melanogaster
Database: Gene Ontology annotations
Description: The chemical reactions and pathways resulting in the formation of a ribonucleoside triphosphate, a compound consisting of a nucleobase linked to a ribose sugar esterified with triphosphate on the sugar.
Identifier: GO:0009201
Synonyms: ribonucleoside triphosphate anabolism; ribonucleoside triphosphate biosynthesis; ribonucleoside triphosphate formation; ribonucleoside triphosphate synthesis
Parent terms: is a nucleoside phosphate biosynthetic process
Child terms with annotated genes: purine ribonucleoside triphosphate biosynthetic process (33); pyrimidine ribonucleoside triphosphate biosynthetic process (7)
Aspect: biological process
Evidence codes: IDA direct assay

Genes annotated directly (1):
- awd (abnormal wing discs): involved in, IDA PMID:1320004

Further genes annotated to more specific terms (36):
Ack, ATPsynB, ATPsynbeta, ATPsynbetaL, ATPsynC, ATPsynCF6, ATPsynCF6L, ATPsynD, ATPsyndelta, ATPsynE, ATPsynepsilonL, ATPsynF, ATPsynG, ATPsyngamma, ATPsynGL, ATPsynO, blw, CG15458, CG15459, CG17300, Ctps, Datp, knon, l(2)k01209, mt:ATPase6,
mt:ATPase8, Neb-cGP, nmdyn-D6, nmdyn-D7, ras, SdhAL, SdhBL, SdhCL, SdhD, sun, Uck
